Psychotic symptom
Homo sapiens, DisGeNET, all sources

UMLS: C0871189
Class: Sign or Symptom

Score 0.1 to 0.3 (1):
COMT

Score below 0.1, mostly text-mined (85):
- BDNF (brain derived neurotrophic factor)
- SLC6A4 (solute carrier family 6 member 4)
- DBH (dopamine beta-hydroxylase)
- HTR2A (5-hydroxytryptamine receptor 2A)
- APOE (apolipoprotein E)
- NRG1 (neuregulin 1)
- C9orf72 (C9orf72-SMCR8 complex subunit)
- DRD2 (dopamine receptor D2)
- DRD3 (dopamine receptor D3)
- MAOA (monoamine oxidase A)
- CNR1 (cannabinoid receptor 1)
- DRD1 (dopamine receptor D1)
- HTR2C (5-hydroxytryptamine receptor 2C)
- IL6 (interleukin 6)
- MTHFR (methylenetetrahydrofolate reductase)
- PINK1 (PTEN induced kinase 1)
- DTNBP1 (dystrobrevin binding protein 1)
- ACHE (acetylcholinesterase (Yt blood group))
- BCHE (butyrylcholinesterase)
- CD68 (CD68 molecule)
- CHI3L1 (chitinase 3 like 1)
- CHRNA5 (cholinergic receptor nicotinic alpha 5 subunit)
- CRX (cone-rod homeobox)
- CYP2D6 (cytochrome P450 family 2 subfamily D member 6 (gene/pseudogene))
- FGF9 (fibroblast growth factor 9)
- FKBP5 (FKBP prolyl isomerase 5)
- GSTM1 (glutathione S-transferase mu 1)
- GYPC (glycophorin C (Gerbich blood group))
- HAL (histidine ammonia-lyase)
- HLA-A (major histocompatibility complex, class I, A)
- HLA-DQB1 (major histocompatibility complex, class II, DQ beta 1)
- HLA-DRB1 (major histocompatibility complex, class II, DR beta 1)
- HTR1A (5-hydroxytryptamine receptor 1A)
- HTR6 (5-hydroxytryptamine receptor 6)
- IL17A (interleukin 17A)
- KRT7 (keratin 7)
- LRP2 (LDL receptor related protein 2)
- MAPT (microtubule associated protein tau)
- MGAT1 (alpha-1,3-mannosyl-glycoprotein 2-beta-N-acetylglucosaminyltransferase)
- MSMB (microseminoprotein beta)
- NR4A2 (nuclear receptor subfamily 4 group A member 2)
- OXTR (oxytocin receptor)
- POMC (proopiomelanocortin)
- PRL (prolactin)
- PSPN (persephin)
- PSEN1 (presenilin 1)
- PSEN2 (presenilin 2)
- PSPH (phosphoserine phosphatase)
- PVALB (parvalbumin)
- REG1A (regenerating family member 1 alpha)
- RENBP (renin binding protein)
- RPGR (retinitis pigmentosa GTPase regulator)
- S100B (S100 calcium binding protein B)
- SLC6A3 (solute carrier family 6 member 3)
- SLC6A9 (solute carrier family 6 member 9)
- STXBP3 (syntaxin binding protein 3)
- TAL1 (TAL bHLH transcription factor 1, erythroid differentiation factor)
- TCF4 (transcription factor 4)
- TYROBP (transmembrane immune signaling adaptor TYROBP)
- WAS (WASP actin nucleation promoting factor)
- SELENBP1 (selenium binding protein 1)
- HOMER1 (homer scaffold protein 1)
- ADAMTS2 (ADAM metallopeptidase with thrombospondin type 1 motif 2)
- OLIG2 (oligodendrocyte transcription factor 2)
- RIDA (reactive intermediate imine deaminase A)
- SMC2 (structural maintenance of chromosomes 2)
- CSPG5 (chondroitin sulfate proteoglycan 5)
- NRG3 (neuregulin 3)
- ARHGAP26 (Rho GTPase activating protein 26)
- MCF2L (MCF.2 cell line derived transforming sequence like)
- SIRT1 (sirtuin 1)
- SMUG1 (single-strand-selective monofunctional uracil-DNA glycosylase 1)
- SPDEF (SAM pointed domain containing ETS transcription factor)
- SNX7 (sorting nexin 7)
- SCLY (selenocysteine lyase)
- PDP1 (pyruvate dehydrogenase phosphatase catalytic subunit 1)
- CCDC68 (coiled-coil domain containing 68)
- MCHR2 (melanin concentrating hormone receptor 2)
- TSPAN18 (tetraspanin 18)
- RBM45 (RNA binding motif protein 45)
- BPIFA2 (BPI fold containing family A member 2)
- DAOA (D-amino acid oxidase activator)
- DAOA-AS1 (DAOA antisense RNA 1)
- MIR137 (microRNA 137)
- ECT (centralopathic epilepsy)
